GO term: ATP-dependent peptidase activity
Species: Xenopus laevis
Database: Gene Ontology annotations
Description: Catalysis of the hydrolysis of peptide bonds, driven by ATP hydrolysis.
Identifier: GO:0004176
Parent terms: is a peptidase activity; is a ATP-dependent activity
Aspect: molecular function
Evidence codes: IEA electronic annotation

Genes annotated directly: enables, IEA (9):
- yme1l1.L (YME1 like 1 ATPase L homeolog)
- lonp1.L (lon peptidase 1, mitochondrial L homeolog)
- spg7.L (spastic paraplegia 7 (pure and complicated autosomal recessive) L homeolog)
- afg3l1.S (AFG3-like AAA ATPase 1 S homeolog)
- lonp2.L (lon peptidase 2, peroxisomal L homeolog)
- clpp.L (caseinolytic mitochondrial matrix peptidase proteolytic subunit L homeolog)
- clpp.S (caseinolytic mitochondrial matrix peptidase proteolytic subunit S homeolog)
- yme1l1.S (YME1 like 1 ATPase S homeolog)
- afg3l2.L (AFG3-like AAA ATPase 2 L homeolog)
